GO term: UDP-glucose 4,6-dehydratase activity
Species: Danio rerio
Database: Gene Ontology annotations
Description: Catalysis of the reaction: UDP-D-glucose = H2O + UDP-4-dehydro-6-deoxy-D-glucose.
Identifier: GO:0050377
Parent terms: is a hydro-lyase activity
Aspect: molecular function
Evidence codes: IEA electronic annotation

Genes annotated directly (1):
- tgds (TDP-glucose 4,6-dehydratase): enables, IEA
